# GO0060765 regulation of androgen receptor signaling pathway

Organism: Homo sapiens
Source: miEAA, miRWalk GO mature

microRNAs (44):
- hsa-miR-429
- hsa-let-7b-5p
- hsa-miR-433-3p
- hsa-miR-181d-5p
- hsa-miR-130b-3p
- hsa-miR-24-3p
- hsa-miR-149-5p
- hsa-miR-200c-3p
- hsa-miR-92b-3p
- hsa-miR-335-5p
- hsa-miR-200b-3p
- hsa-miR-30a-3p
- hsa-miR-340-5p
- hsa-miR-374a-5p
- hsa-miR-23b-3p
- hsa-miR-615-3p
- hsa-miR-26b-5p
- hsa-miR-140-5p
- hsa-miR-15b-5p
- hsa-miR-17-3p
- hsa-miR-181a-5p
- hsa-miR-296-3p
- hsa-miR-20a-5p
- hsa-miR-182-5p
- hsa-miR-222-3p
- hsa-miR-181b-5p
- hsa-miR-30c-5p
- hsa-miR-150-5p
- hsa-miR-130b-5p
- hsa-miR-484
- hsa-miR-194-5p
- hsa-miR-92a-3p
- hsa-miR-23a-3p
- hsa-miR-93-5p
- hsa-miR-192-5p
- hsa-miR-205-5p
- hsa-miR-1-3p
- hsa-miR-186-5p
- hsa-miR-215-5p
- hsa-miR-330-5p
- hsa-miR-18a-5p
- hsa-miR-9-5p
- hsa-miR-193b-3p
- hsa-miR-25-3p
